Organism: Homo sapiens
Source: GenCC gene-disease validity submissions

Genes (1):
- SLC1A1 (solute carrier family 1 member 1): supportive (autosomal dominant, Orphanet) PMID:28324217

Disease: hot water reflex epilepsy
Identifier: MONDO:0013229
